# calcium ion transmembrane transport via low voltage-gated calcium channel

Organism: Canis lupus familiaris
Source: Gene Ontology annotations
Aspect: biological process
Evidence codes: IEA electronic annotation

A process in which a calcium ion is transported from one side of a membrane to the other by means of a low voltage-gated calcium channel.

Genes annotated directly (1):
- WNT3A (Wnt family member 3A): involved in, IEA

Identifier: GO:0090676
Parent terms: is a calcium ion transmembrane transport
